Organism: Homo sapiens
Source: Harmonizome dataset TISSUES Experimental Tissue Protein Expression Evidence Scores
Set type: tissue
Association: protein-tissue associations by integrating evidence from experimental studies
Measurement: association by data aggregation

Genes (1640):
DDI1, TUBA1B, EEF1A1, NRIP1, MBP, SPTBN4, ACTB, UBC, AFG3L2, ANK2, ANK3, PLP1, GPI, HAUS8, MACF1, NHERF4, USF2, DYNC1H1, NCF1, HSPA8, APLP2, SPTAN1, CRTAP, ABAT, CFI,
AAAS, ABCE1, VMP1, TIMM44, ERGIC3, CALM2, CALM3, CALM1, DLGAP1, DLGAP4, LPAR1, CAMKK2, CHMP3, CHMP5, JPT1, ENTPD6, MPDU1, LPCAT3, TAGLN, PDK2, PDK4, SEC61A1, DDIT4, GOLGA8A, ATP5F1C,
NPC1, RAB3GAP1, DAG1, SGSM3, BTG1, SRD5A1, GGA1, GGA3, PSMB7, PSMB6, PSMB5, PSMB4, PSMB2, PSMB1, LMBR1L, VPS13D, BEX4, BEX2, BEX1, TMEM165, EVI2A, SNAP91, SELENOF, PHAX, SLC17A7,
DENND2B, ST7, ZNF300, PPP3CB, RPL12, MTCH2, MTCH1, SYT1, SYT4, SCHIP1, SYP, SMPD4, TTC28, ENO1, ANKFY1, MCL1, SORBS1, SORBS2, ODC1, FKBP10, BCLAF1, PLA2G6, GHITM, FKBP1A, NKAIN2,
MAP1A, MAP1B, MAP1S, RPL18A, CEND1, EPB41L1, EPB41L3, EPB41L2, ACSS2, ACSS1, KIDINS220, GSDME, PCNP, ILF3, ILF2, LOC283788, PPT1, SAFB, ZCCHC24, CNR1, ANKS1B, ADAM15, HAGH, G3BP1, OPALIN,
NDEL1, PCSK2, PCSK7, PLTP, CNRIP1, CDC37, DYNC1I1, DYNC1I2, ADSS2, JPT2, GABBR1, NLGN3, CDC42EP4, ABI2, ABI1, AHRR, ADCY1, ADCY2, NUCKS1, XRCC5, XRCC6, ELAC2, OPTN, FTL, CYFIP1,
CYFIP2, BCL6, SERPINB6, EXD2, ELP3, ELP2, SPRYD3, KLHDC3, SPATA13, CPLX2, CSTPP1, HLA-B, HLA-A, DAGLB, MMS19, ZNF410, RASA4, RASA3, ACTN1, BEX3, EZR, ABLIM1, RAB6A, RAB6B, GDI2,
GDI1, SPART, SERF2, NAT9, ADGRL1, FAIM2, TMEM254, SIPA1L1, TSPAN13, PDXK, WIF1, RTN1, SLA, MEAF6, AZIN1, ZNF655, DYNLT2B, RAPGEF5, LGMN, ADIPOR2, ADIPOR1, MARK3, TPD52L2, WDR13, USP9X,
NPTXR, PLOD3, KCTD10, SLC25A36, SLC25A39, TUBA1C, TUBA1A, POMT1, STOM, NPLOC4, NSD2, ALDH3A2, ANAPC5, PSMD11, PSMD10, PSMD13, RTF2, EXOSC10, MOBP, MOB4, EEF1A2, CALR, CALU, DENND10, LSAMP,
TRIM9, PFN2, TRIM3, TRIM2, PPA1, NUP62, SSX2IP, NFYC, CCNI2, CYTH1, DPH3, PAM, DCN, THRA, DCX, FLRT2, TLE5, PPP6C, MOG, INTS11, PDHA1, RFPL4A, LYPD1, CALCOCO1, CALCOCO2,
RGS4, RGS5, RGS1, MRPS6, CD24, LSM4, CKMT1B, GTF2H1, COX7A2L, SMARCC2, LHX2, SLC38A1, SLC38A2, YBX1, STIP1, VSNL1, CDIPT, NCOA4, CDIP1, CBLL1, IDI1, UBA52, HNRNPAB, HNRNPA3, HNRNPA1,
MINDY3, HSPD1, CIAO3, WWP2, TPI1, CTSA, CTSB, CTSD, AFF3, TMEM94, PDP1, UBA2, UBA3, UBA1, PWP2, PWP1, GLUL, GNS, SCD5, ANO10, POGZ, PRUNE2, NRCAM, IP6K2, IP6K1,
ACOT13, NACA, WDR91, USP10, USP11, USP14, CRKL, UBAC2, SUPT5H, SLC35E2B, FXR1, RHBDD2, KLC4, CHCHD2, RPL7A, ZNF512, TSPYL4, SI, GSTA4, DYNLT3, STRAP, UBL4A, SIGLEC14, CNBP, AGAP3,
BASP1, SLC23A2, YWHAQ, YWHAH, YWHAB, YWHAG, YWHAE, MORN4, PLD3, DOCK9, GRIA4, ACSBG1, RPSA2, RUSC1, PPIF, PPIA, FGF1, NAA50, TPPP3, KBTBD4, RBM22, RBM23, EPHA4, ARL3, RRM2,
RRM1, TSR1, TF, SRSF11, SRSF10, GFM1, SLC4A2, DCTN2, DCTN1, DCTN4, DCTN5, MXRA8, IGSF8, TRAK2, ITGB1, RAN, EXT2, TCTA, RNASEH2C, HNRNPR, C1QBP, ABCB9, ABCB8, SNRNP200, KCNV1,
HERC1, HERC2, SLCO2B1, ANTXR1, MAP2, MAP6, MAP7, MAP4, SERPINI1, YY1AP1, TOM1L2, MAPT, HLA-DQA1, MYCBP2, HK1, PDHX, PDHB, SVOP, CHRNA2, AARS1, PEF1, SIRPA, RRN3P2, TUG1, UBTF,
SPRED2, RELN, RELA, HDGF, COPS8, COPS2, COPS5, FDFT1, IGF2, FAM168B, TEX10, SLCO1A2, ENO2, DYNLL1, GPS1, GLO1, CARHSP1, TTC19, ZEB1, TP53I11, WBP2, WBP1, MORF4, KDSR, RNF123,
DDX24, HSPBP1, RMDN3, CALB1, BAP1, ZCCHC12, PCBP4, MTUS1, ADARB2, MAPK1IP1L, DST, DSE, HOPX, CAPZA2, TRPC4AP, RPL37A, NFATC4, AP2B1, SNW1, CDK20, NRIP3, OCIAD1, SH3GLB1, SH3GLB2, CHERP,
CHI3L1, FOS, SEC14L2, SEC14L1, KRT6C, KRT6A, COMT, EFHD1, LTA4H, AKR1B1, SOD2, SOD1, RANGAP1, ISLR, PKIA, MAPK3, MAPK1, MAPK6, SERPINA3, FOXRED2, FOXRED1, SYNPO, ANP32A, LRRN3, CCDC184,
GARNL3, SHISA4, DDHD2, DAB2, RAB5A, RAB5C, RAB5B, CSRNP3, BUB3, NASP, OGT, TMEM130, SLC35H1, AUP1, LIMCH1, CLDND1, RIC8A, VARS2, RPS24, RPS25, RPS23, RPS20, RPS28, RPS29, CHMP1A,
PREB, TMBIM6, TMBIM1, GLG1, KIF3C, KIF3A, TMEFF2, EMP1, TMSB4X, UBE2G2, APBB1, APBB2, APBB3, WDR7, WDR6, WDR1, MAGEE1, NREP, ATP6V1E1, PRMT2, HSD17B4, PEBP1, TNFRSF21, SLC29A4, SLC29A1,
MRAS, RFC5, CBX5, CBX3, ERCC3, MRPS14, PFKP, PFKM, PFKL, SSR1, SSR2, SSR3, FASTK, PGK1, BECN1, OXA1L, DPM1, CHURC1, TBC1D9B, CDH11, CDH13, CKAP5, PRAF2, PCMT1, SLAIN1,
OS9, TMEM50A, TMED5, TMED4, TMED2, ARPP19, HNRNPU, HNRNPK, FASN, HNRNPC, HNRNPD, HNRNPF, CD59, SRP54, HIPK2, CTBP1, GTF3C5, CD99L2, GARS1, SC5D, NAXD, NIPAL3, CHID1, EWSR1, ARL2BP,
SH3BGRL, SERINC1, SERINC3, PINK1, CAMTA1, CIPC, OTUB1, DCAF7, DCAF6, DCAF8, POLR3E, POLR3H, SCRN1, SLC6A15, HMGCS1, OAZ2, OAZ1, EEF1G, EEF1D, RPL8, RPL9, RPL6, RPL4, RPL5, RPL3,
FEN1, LUC7L, SCD, ACO2, TMEM69, ITM2C, ITM2A, UGT8, RPL7, BRWD1, PDXDC1, MIEF1, SLC4A1AP, CAMK2G, CAMK2A, CAMK2B, ZSCAN18, WDR41, WDR45, WDR46, WDR47, WDR48, MKRN1, MKRN2, RIMS3,
MCAM, TAGLN3, ITM2B, KLF6, RARS1, PHGDH, PTGES3, PTGES2, CCAR1, CCAR2, RMP64, MTREX, NOP14, AMOTL2, VPS52, DNAJC11, EPRS1, DNAJC18, TPGS2, KIAA0319L, METRN, ECH1, HARS1, SALL2, ZMIZ2,
ZMIZ1, NOP53, HBP1, DHX15, DGCR2, DCLK1, UBE3A, MTFR1, CNKSR2, QDPR, TBC1D17, TBC1D14, HSPA1B, HSPA1A, ELP1, HSPA13, HSPA14, MXI1, PDE2A, ASTN1, AP3M1, LAPTM4A, LAPTM4B, ESYT1, GPBP1,
MAT2A, MAT2B, DLL3, AQP4, ETNPPL, GUCY1B1, LZTR1, ADORA1, POM121, RACK1, FHL1, FTH1, SPOP, TP53BP2, DARS1, PHYHIP, GRK5, KLHL7, KLHL9, TCTN3, BSCL2, SYNE1, SYNE2, KIF21B, UBQLN1,
ULK3, UBL3, SV2A, SV2B, HSD17B12, KCNMA1, ARNT2, FLNA, PRKCSH, SAP30BP, PSMD1, PSMD3, PSMD2, COPS7B, COPS7A, DKK3, RABGGTA, C2orf15, YEATS2, TUBB, HDAC2, HDAC6, PI4KAP2, CEBPB, MAP3K11,
CTNNA1, CTNNA2, CTNNA3, EPB41L4A, ATP2C1, EXTL3, ATIC, HDAC11, LRTM2, PIK3IP1, ACSF2, MAN2A2, RBFOX1, RSL1D1, POLE3, SYN2, GABRB3, PTTG1IP, UBE2L6, UBE2L3, SLC13A3, PLAT, DHX9, XPC, GRINA,
NUP93, RAB40B, B2M, PSAP, GHDC, LRPAP1, MUS81, PLRG1, PNN, SYPL1, RFX5, APP, APC, ADNP, IGFBP2, IGFBP3, IGFBP7, IGFBP5, APLNR, TXNIP, CLIC4, ZNF3, SBDS, AP2A2, RRP7A,
BRD8, BRD2, BRD3, GAB1, PSD, SRRM1, SRRM2, TM2D2, TM2D3, OGFRL1, ARHGAP21, DYNC1LI2, PKD1, PRKACB, GNA12, GNA13, MFGE8, OGDH, TMEM132A, PEG10, H3-3B, H3-3A, CUX1, CSNK1A1, RAP1B,
LDLR, UBFD1, BIN1, TFG, KIAA1549, LRRC41, LRRC49, FNDC4, ATP6V0A1, ATP5F1A, MATN2, LMNA, BDH2, GGPS1, MARCKS, KRT5, TMCC2, RUNX1T1, SPTBN1, REC8, CHMP2B, PHC2, H2AZ2, MACROH2A1, H2AZ1,
NMD3, BAIAP3, BAIAP2, POLDIP3, NUP85, YTHDF2, GLB1, DUSP26, EDIL3, ZGPAT, UBE2D3, APOD, APOE, PREPL, MBOAT2, MBOAT7, ALAS1, KIAA0513, APBA2, PTPRZ1, LGALS3BP, MRPL49, DHPS, NDFIP2, LETMD1,
TRMT2A, ACADVL, CHN2, CHN1, CAV1, MRPS27, PMP2, JMJD4, ZHX1, HS3ST1, TTYH1, TTYH2, NFS1, FBXL3, FBXL5, GBA2, P2RX7, NIPSNAP2, ERMN, ATP5PO, ATP5F1B, NHERF1, CPE, KRT17, KRT14,
NBPF1, TM9SF4, TM9SF3, TM9SF2, SPATS2L, ACAA1, GRIA3, ARIH2, PLA2G4C, NDUFA13, ALDH1L1, GNG7, GNG4, GNG2, GNG3, FUS, SMARCE1, SMYD5, CLK1, TMEM150A, OMG, ELN, IGHV1-69, HSF1, KPNA6,
KPNA3, KPNA2, KPNA1, B4GALT3, B4GALT4, ZMYND11, HSPB1, HSPB8, PBXIP1, NAV3, PEDS1, TAF7, TAF6, ALAD, HDLBP, ARFGEF3, KARS1, ATP5IF1, PRNP, TMEM59, LRATD1, ZNF672, SNN, ACLY, MGST3,
LSS, VAPB, VAPA, ACTR10, DMTN, EIF4E2, ACTR1A, WDR77, PRPF8, PRPF6, PIP4K2B, C5orf15, TMSB10, QSOX1, RUFY3, TRIM28, TRIM23, GNPAT, BAG6, ATXN10, TMPO, NAP1L1, NAP1L2, NAP1L3, NAP1L4,
NAP1L5, CANX, MAPK10, USO1, PICK1, PTPA, RAPGEF4, UBE4A, PTGDS, TBC1D23, TBCK, AK2, TBCD, TBCB, MMD, EXOSC3, PAOX, SKP1, NOC2L, SPECC1, SUN2, SUN1, OMA1, USP22, NSG2,
ARHGEF9, MAEA, CACFD1, UFM1, FAM53C, AHCY, TIMP3, TIMP2, SEMA7A, DDX5, DDX1, SCN3B, HLA-C, HLA-E, IPO7, IPO5, NRBP1, SCPEP1, PAQR8, PAQR3, PAQR6, FADS1, FADS2, CMPK1, PLOD1,
RAD21, ALDH6A1, JPH4, TYK2, PRKRA, TSN, MST1, DLG2, DLG5, SHTN1, AP1S2, PELO, ARMCX3, CGGBP1, FUT8, SF1, DDX39B, DDX39A, PAFAH1B1, CERCAM, NAE1, NOP56, ETS2, CHRM1, MGAT1,
CBFA2T2, IRF2BP2, USP32, USP33, USP34, SHMT2, UBAP2L, SUPT7L, JUN, WARS1, LTAP1, CTNND2, CTNND1, ZNF532, ATL1, NPAS2, MAN2B1, FSTL1, TIMM10B, UBB, RNF220, NBR1, SEZ6L2, CASC3, FGF13,
FGF12, KCNJ10, TMX2, DAZAP2, MLC1, CDC42SE2, PUM1, MRFAP1L1, AKTIP, NUP88, AQP1, ERAL1, URGCP, OGA, PKM, ITPK1, CEP170, MMUT, MXD4, ATP6V0B, ATP6V0C, LAMP2, LAMP1, NAT10, ALDH2,
RPRD1A, ASAH1, CIAO1, NONO, PARP1, EPN2, EIF3C, EIF3D, EIF3G, BCAS2, BCAS3, BCAS1, CD81, SLC8A2, BNIP3L, ZBED5, GALNT14, LIMK2, LIMK1, BRI3, PRXL2B, PTBP2, PTBP1, PIK3R1, NCAM1,
TICAM2, REEP1, REEP2, REEP5, ARL6IP5, ARL6IP1, MAPK8IP1, SEC31A, LONP1, SQLE, SPTLC1, ABCD3, ABCD4, NUP133, NDUFAF4, OR2H1, PRKAR1A, PRKAR1B, SAR1A, SAR1B, NIPSNAP1, SYTL2, VOPP1, PLEKHH1, MYCN,
TKT, DNAJB2, NDFIP1, CIB1, CELSR2, LY6G5B, MFN2, TJAP1, CFAP298, UQCRH, UQCRB, ATP6V0D1, THEM6, PTPN1, PTPN5, BTF3, ARRB2, ARRB1, GPNMB, PSMA2, AKAP8L, PSMA1, PSMA7, PSMA4, PSMA5,
AGPAT4, AGPAT1, FOXO3, EIF3CL, UBR7, UBR4, CCNC, CCNI, NCKAP1, CDC25B, LRIG1, PIAS3, GSTP1, SDHA, SDHD, SMG1, SMG8, GRWD1, CAPZB, GABRG2, AHSA1, TOMM6, SKIC3, NELL1, HMGB1,
TGM2, EIF3H, EIF3I, EIF3J, EIF3K, EIF3L, EIF3M, EIF3A, EIF3B, EIF3E, EIF3F, MKKS, NOL11, DNAJB1, DNAJB6, RNF141, GRSF1, XPR1, SAE1, ATP6V1C1, NSG1, INPP5F, INPP5K, CNST, RBM8A,
TMSB15A, CBR1, ANXA1, ANXA2, ANXA5, ANXA7, ANXA6, M6PR, PYGB, PMS2, NXF1, PGM1, RPL35A, PPP1R12B, BCAP31, VPS35, KCTD2, PXN, NEDD4L, NTNG1, THY1, TARDBP, GPRC5C, TSC1, PFN1,
HYOU1, DDX56, GATM, GATC, EGLN2, GPR17, ETF1, GNB5, GNB1, GNB2, RPE, CALD1, CSTF1, SYMPK, UCHL1, ZNF408, LANCL1, NPEPPS, RAB7A, EFEMP1, DEPP1, APLP1, HNRNPH1, HNRNPH3, HNRNPUL1,
PAIP2, DCAF12, DCAF11, PAPSS1, GET1, TCF12, UROD, RPRD2, KLHL25, KLHL21, KLHL22, POLM, POLL, CDC23, EI24, EPS15, NUDT21, SPIN1, LPL, GDAP1L1, DDAH1, JAM3, GALNT2, PSEN1, KIF1A,
KIF1B, CACNG3, SELENBP1, NSFL1C, LAS1L, SLC25A22, SLC25A23, SLC25A29, COPB1, COPB2, SNX17, SNX12, SNX10, CTDSP2, SMTN, TMEM87A, MAP4K4, GPD1, MICU1, NEFM, NEFL, NEFH, NRGN, PSAT1, PXK,
MMADHC, ASMTL, EEF1B2, HAX1, PLS3, CLASP2, CLASP1, PGM2L1, NELFA, IQSEC1, GPRASP2, XPO1, XPO6, GIT1, GIT2, SPARC, DBNDD2, BMERB1, NFX1, MSL1, SLIT1, NOLC1, CIRBP, TBL2, MED1,
TCF4, PPP5C, AMPD2, RUSF1, PRDX6, PRDX3, PRDX2, PRDX1, AP3S2, ZNF321P, R3HDM1, ACADM, ACAD8, ACAD9, DEF8, GALC, ALDH1A1, FXYD6, TSC2, GPRC5B, RCN2, RCN1, RHOC, RHOB, RHOA,
OGFOD1, ZNF488, NCS1, HIGD1A, TRAF2, ESD, METTL13, TMEM184B, NRSN1, NRSN2, GRM4, GRM5, GRM3, NR2F2, CEP41, EIF2S3, EIF2S2, MICB, ECHS1, ENG, SET, SUGP2, SUGP1, FEM1A, PFKFB3,
TMED10, DEAF1, MAP3K7, SETD5, PSRC1, TP53, BTBD10, WAC, RBFOX2, FARSB, FARSA, TLN2, TMEM167B, TMEM167A, PITRM1, RNASE1, TOMM20, TOP2B, ECPAS, CAMK1G, SDC2, SDC3, SGCB, SNRNP70, CNTN2,
RPL37, NUMA1, RPL31, DGKZ, IDH3B, TXNDC12, CASTOR3P, FOCAD, CNDP1, CNDP2, ENC1, RHEB, FLOT1, EMC1, BSDC1, PLA2G15, ANKH, EXOC1, EXOC7, EXOC4, EXOC5, COTL1, CENPT, NET1, DHX38,
TRIB2, DHX30, HACD3, EZH1, NR4A2, NR4A1, BOLA2, NDUFB9, NDUFB8, NDUFB5, ANKRD46, PHB1, FNBP1L, KANSL3, CDK5R1, RBM39, SH3GL2, CYBRD1, SPAG9, P4HB, C6orf89, GAD1, P4HTM, BIVM, C12orf43,
GABARAP, NPDC1, ABCA2, CIZ1, SPON1, RPH3A, BTF3L4, FTSJ1, DERL1, MIR3124, ILRUN, RNF34, TPPP, INTS3, TPP1, MYL6, MPP2, MPP1, MYLK, YME1L1, GORASP2, GORASP1, SUMF2, SURF4, CORO2B,
VPS50, PLAAT3, PLXNA1, ASNS, PEG3, MAP2K4, SCAP, ATP5MC3, PSMF1, CSNK2A1, UTP4, KDM5B, IFT122, GYS1, ETV1, ETV5, CACYBP, CAND1, PRPS1, SYNGR1, LUZP6, ASS1, ATP2A2, GAP43, FBXL18,
GRN, RETREG3, RETREG2, RNF114, ZC3H15, ATP1A3, ATP1A2, ATP1A1, SPHK2, ATG4B, HMG20A, NRXN1, DPYSL5, DPYSL2, DPYSL3, MLF2, API5, KIAA1191, RAC1, VCL, VCP, PBX1, TUBG2, CLCN3, CLCN7,
CLCN4, DNAJA3, DNAJA1, NPTX1, DGLUCY, ANAPC13, BCR, LGALS8, LGALS1, MYO10, MID1IP1, TAX1BP1, ZFAND6, ZFAND5, SLC39A12, SLC39A10, MTURN, RASSF2, CHD3, CHD5, CHD4, CAP1, CAP2, TTC3, MPI,
CYRIA, CYRIB, ZFP36L1, ADH5, CORO7, REPIN1, DBN1, LMBRD1, DBNL, HSP90B1, PPP1R7, BRF1, PPP1R2, ACAT2, ZFYVE27, CMTR1, CDK18, SLC37A4, CDK16, CDK17, CDK14, B3GNT1, DAAM2, HLA-DRB1, FN1,
TBC1D5, AAMP, U2SURP, PTK2, ATG16L1, DDX23, DDX27, STOML2, STOML1, GNAS, PTCD3, GNAZ, GNAL, AGFG2, GET3, NMNAT2, GPAA1, ROGDI, H2BC21, SLC44A1, SLC44A2, COQ9, C1S, HBB, GPR107,
RNF6, RNF4, ACTR3, ACTR2, GDE1, NAPG, NAPB, NAPA, LARP1, GPATCH3, CDKN1B, TMEM123, SLC35B2, SLC35B4, PELP1, EIF1, LONRF2, TMEM35A, GNG10, ZNF692, COPZ1, RUVBL1, RUVBL2, NUDCD3, STX7,
RPS3A, LGI1, DRG2, KIF2A, ENSA, KIF22, JKAMP, TFRC, YY1, INSIG1, CCDC39, NECAP1, COPG1, PLK2, PCGF3

Set: central nervous system
The central nervous system is that part of the nervous system that consists of the brain and spinal cord. The central nervous system (CNS) is one of the two major divisions of the nervous system. The other is the peripheral nervous system (PNS) which is outside the brain and spinal cord. (BRENDA Tissue and Enzyme Source Ontology, BTO_0000227)
